# mmu-miR-466f-5p

Organism: Mus musculus
Source: RegNetwork

Targets (201):
Ap1g1, Klf4, Gnpda1, Tmem178b, Ep300, Erich3, Fzd7, Sox21, Sertad2, Zbtb18, Gckr, Lcn10, Ttn, Oaz2, Opn3, Scube2, Senp1, Slc33a1, Ssh2, Bptf, Ndrg3, Ceacam20, Prkaa2, Slitrk5, Armc8,
Hif1an, Uck2, Adipoq, Pck2, Prrg2, Ephb1, Otop3, Zfp831, Osbpl9, 1700010I14Rik, Osbp, Fat2, Sec61a1, Sulf2, Zfand3, 9030624G23Rik, Cdca7l, Arhgap21, Csmd1, Tcf20, Eogt, Sh3bgrl, Dcun1d5, Tln2, Fzd4,
Hsph1, Coq4, Ccni, Klrd1, Zdhhc18, Mgrn1, Gm10419, Polr2m, Kctd1, Hivep2, Lrrk1, Cygb, 4930503L19Rik, Sbno1, Tsc22d3, Selenok, Nkx2-2, Chst2, Tek, Kif13a, Rnf144a, Smim45, Ntng1, Bean1, Grin2b,
Slc12a1, Zmym3, Palld, Mrtfa, Dagla, Map1b, Scrt1, Ca3, Gdpd2, Tmem35a, Ube2g1, Gabbr2, 4930579F01Rik, Rab28, Fbxw11, Dtx1, Cd177, Fkbp4, Mir99ahg, Fnbp1l, Zic1, Fbxo9, Tspan3, Atp11a, Aqp5,
Defb43, Plcb1, Klf12, Pknox2, Rnf44, Rheb, Pds5b, Mtf2, Sec11a, Riox2, Csmd3, Dgkk, Ift122, Pitpnb, Matr3, Txlnb, Pex3, Paqr9, Xpot, Ppargc1a, Poc1b, Kdm3b, Exoc8, Sox30, Gabrb2,
Lpxn, B3galt1, Tagln2, Camta1, Ott, Psme3, Itgam, Sema4g, Hras, Neurog2, Usp25, Kcnk10, Ing4, Rspo1, Mmp20, Mob2, Lrrc8d, Pld6, Pcdh8, Gtf2a1, Cab39, Cenpm, Bnip2, Rbm41, Enox2,
Clec4d, Klhdc1, Wwox, Cebpb, Aldh1a2, Kansl1l, Cdyl, Meaf6, Nrip3, Cbln4, Tut4, Elfn2, Dst, Ctla4, Ivns1abp, Blcap, Adk, Nin, D7Ertd443e, Adra1b, Dmd, Lcorl, Il11ra2, Nfx1, Arid4b,
Rnf41, Prpf38b, Ssbp2, Insig2, Zfp236, Arhgap26, 4930562F07Rik, Npas4, Arid1b, Rbpms2, Tubgcp6, Ankrd34a, Cdh10, St3gal5, Ncoa2, Zfp866, Tbx4, Ngdn, Myo10, Slmap, Hint1, Nipsnap2, Scgn, Hoxd9, Larp1b,
Hpca
